GO term: negative regulation of high voltage-gated calcium channel activity
Species: Rattus norvegicus
Database: Gene Ontology annotations
Description: Any process that stops, prevents or reduces the frequency, rate or extent of high voltage-gated calcium channel activity.
Identifier: GO:1901842
Synonyms: down regulation of high voltage gated calcium channel activity; down regulation of high voltage-dependent calcium channel activity; down regulation of high voltage-gated calcium channel activity; down-regulation of high voltage gated calcium channel activity; down-regulation of high voltage-dependent calcium channel activity; down-regulation of high voltage-gated calcium channel activity
Parent terms: is a negative regulation of voltage-gated calcium channel activity
Aspect: biological process
Evidence codes: ISS sequence or structural similarity

Genes annotated directly (3):
- Calm2 (calmodulin 2): involved in, ISS
- Calm3 (calmodulin 3): involved in, ISS
- Calm1 (calmodulin 1): involved in, ISS
